BHLHE22 (basic helix-loop-helix family member e22)
Homo sapiens, ChEA3 tissue library, other lower GI

Content: genes co-expressed with the factor in samples of this tissue

Co-expressed genes (300):
RP11-288G3.3, IGHV5-78, RPS7P9, TAL2, TMEM14DP, DSG1, AC079248.1, GARIN6, ARL6IP1P3, XXYAC-YRM2136_A.2, RPSAP33, ABC7-42391500H16.4, AQP7P4, CTD-2318O12.1, RP4-633I8.3, HSPD1P16, OR5G5P, RP11-190G13.4, CTD-2063L20.1, GGTLC1, MEIOSIN, RNF133, DYNC1I2P1, SOWAHD, RP1-228H13.2,
C5orf52, RP11-270B14.1, OR10Q2P, PTBP1P, NPIPB7, FAM170B, NPM1P33, DNAJA1P1, DEFB105A, RP11-307L3.2, RP11-605F14.2, CCND2P1, NPM1P52, GALNTL5, ENSAP2, RP4-738P11.3, RP11-54F2.1, HSP90B2P, RP11-356I18.1, VWC2L, RP1-144F13.4, GOLGA8G, RP11-864J10.2, RP11-341N2.5, AC079305.5,
AC006014.7, SLC4A1APP1, AC026271.5, DMRT3, APOOP5, KRT6C, LMO1, RP5-837I24.1, PSORS1C2, HNRNPA3P2, KCNA5, RP11-788M5.3, BRS3, RPL7P54, AGAP14P, RP11-730G20.2, CTD-2553L13.7, LRFN2, SOCS5P2, ZFAND6P1, NAP1L4P1, RP11-151H2.3, RP11-235D19.4, C10orf71, RP11-323I15.2,
CHCHD2P8, TUBB1, ZSCAN10, RP11-553E24.1, DUSP8P2, TEX38, ISCA2P1, RPS7P11, HMGB1P10, RP11-597G23.1, HMGA1P8, MTCYBP22, RP11-435I10.3, HSPA8P11, C4orf50, SEPTIN7P1, AC087163.2, REM2, RPS2P28, RP13-638C3.6, RHOQP3, RP11-382J24.2, GPER1, CTD-2102P23.1, DND1P1,
RP11-459A10.1, ZDHHC8BP, CTD-3145H4.1, ALLC, HAUS6P1, BNIP3P25, HNRNPA1P76, ENO1P4, RP11-321N4.5, CPB1, AC017079.4, RP11-177C12.1, RPL19P21, CTA-313A17.3, POU3F1, KRT19P1, EDN2, FRG2, TRAV30, RP11-162O14.1, RP11-162O14.2, HAUS6P3, DMRTC1, MAP2K5, CTD-2301A4.3,
HIPK4, SLC22A9, RP11-401E5.2, GNRH2, LL0XNC01-240C2.1, MTCO1P11, KATNB1, CLCA2, EEF1A1P24, RP11-532L16.1, ILDR2, TPT1P4, RP11-526D8.7, RP11-779O18.2, RPSAP49, RP11-73B2.6, SMTNL1, OR13I1P, RP11-305M3.2, EIF3FP1, RPL21P112, NOTO, RP11-22C11.1, SSR4P1, RPL12P4,
QRFP, SLC12A3, GLOD5, FAM86GP, TDRD1, ARGFXP2, RPL19P11, HNRNPA1P27, GDPD4, RP11-259P15.1, RPSA2, RP11-2G17.1, AC012513.4, RP11-665C16.9, AC009963.5, USP50, RP11-54D18.2, MACROD1, PSMC1P4, LDC1P, AKAP3, CPSF4, CH507-42P11.1, RP11-690D19.1, VMO1,
GABBR2, LYPLA2P3, CLEC18B, KCNJ1, RP5-1118D24.2, TRIM67, RP11-16L9.1, LCN6, RP11-19G24.1, BBC3, RP11-52B19.1, CASTOR2, MESP1, RP11-524O24.2, SLC22A25, RPL31P15, AF111168.1, CACNG6, LL0XNC01-131B10.2, MYRIP, GALP, AL353898.1, RPL23AP57, AC006026.1, RP11-709P2.1,
GLDN, C8orf74, GPR4, SNX19P2, LRRC10, RP11-255B23.1, GLI4, DMRTC1B, ACTG1P10, POMZP3, TBC1D3B, AC022182.2, DLGAP3, PAICSP1, GTPBP3, GAPDHP61, ATF4P3, RPL5P1, CFHR1, ATP8B3, BID, DNAAF8, AC109829.2, SRSF8, BRME1,
AUNIP, RP13-198D9.4, RP11-393N4.2, PORCN, CALY, FABP7, SRARP, RPL12P2, DCST2, TPSAB1, DAZAP1, OFD1P17, AVPR1B, RPL32P31, TMEM178A, TNFSF9, KCNN1, NPTX2, LOC102723475, LRRC4, FAM193B, TBC1D22B, AC138517.6, TRIM45, RP11-534L20.4,
EEF1GP8, MPZ, TMEM169, ARHGDIG, RPS3AP49, TUBG2, CCM2, RP11-567M21.3, ST8SIA2, CFC1B, GPR143, MESP2, PRR15, SUOX, ARHGEF39, DNMT3B, TBX19, RP11-15J10.1, CLDN23, RPL9P25, ADAMTSL2, MARK2, PHB1P19, FOXO4, FCRLB,
MTCO1P2, SKIC2, NRBF2P4, CAMK2A, ZNF250, SNRPCP3, Z83313.1, TEX56P, RP11-578F21.1, RP1-40G4P.1, RP11-382D8.5, KCNK15, SPDEF, PPP1R13B, C1orf141, P2RY8, CH17-264B6.3, RP11-4M23.4, TSSK6, GJB3, NKPD1, RP4-583P15.14, EFCAB10, RAET1G, ZNF212
